Organism: Homo sapiens
Source: miEAA, GO Annotations indirect mature

microRNAs (1):
- hsa-miR-26b-5p

microRNA set: endothelial cell chemotaxis to fibroblast growth factor (GO:0035768)
